Phenotype: abnormal wound healing
Species: Xenopus laevis
Database: Xenbase phenotype annotations
Description: Abnormal wound healing.
Identifier: XPO:0131739

Genes whose perturbation gives this phenotype (2):
- evi5.S (ecotropic viral integration site 5 S homeolog): morpholino injection PMID:36605717
- evi5.L (ecotropic viral integration site 5 L homeolog): morpholino injection PMID:36605717
